Organism: Gallus gallus
Source: miRDB v6.0
Method: targets predicted by MirTarget, scored from 50 to 100; a score above 80 is most likely real

Predicted targets, score 80 to 90 (27):
- BLCAP (bladder cancer associated protein)
- CALM1 (calmodulin 1)
- CARD19 (caspase recruitment domain family member 19)
- CENPF (centromere protein F)
- DTX3L (deltex E3 ubiquitin ligase 3L)
- ECSCR (endothelial cell surface expressed chemotaxis and apoptosis regulator)
- EVI5 (ecotropic viral integration site 5)
- FAM179B (family with sequence similarity 179 member B)
- FBXL17 (F-box and leucine rich repeat protein 17)
- FGFRL1 (fibroblast growth factor receptor-like 1)
- GOPC (golgi associated PDZ and coiled-coil motif containing)
- KCNK5 (potassium two pore domain channel subfamily K member 5)
- LRP1 (LDL receptor related protein 1)
- LYRM1 (LYR motif containing 1)
- MGAT3 (beta-1,4-mannosyl-glycoprotein 4-beta-N-acetylglucosaminyltransferase)
- MIOS (meiosis regulator for oocyte development)
- MON2 (MON2 homolog, regulator of endosome-to-Golgi trafficking)
- MYCT1 (myc target 1)
- NXNL1 (nucleoredoxin-like 1)
- POMT1 (protein O-mannosyltransferase 1)
- PSMD5 (proteasome 26S subunit, non-ATPase 5)
- RGS20 (regulator of G-protein signaling 20)
- RRM2B (ribonucleotide reductase regulatory TP53 inducible subunit M2B)
- SOS2 (SOS Ras/Rho guanine nucleotide exchange factor 2)
- SPAST (spastin)
- TREMB1 (triggering receptor expressed on myeloid cells B1)
- ZNF346 (zinc finger protein 346)

Predicted targets, score 90 to 100 (7):
- WFIKKN2 (WAP, follistatin/kazal, immunoglobulin, kunitz and netrin domain containing 2)
- RBMS1 (RNA binding motif single stranded interacting protein 1)
- TBC1D15 (TBC1 domain family member 15)
- PTBP3 (polypyrimidine tract binding protein 3)
- OC90 (otoconin 90)
- DYNLT1 (dynein light chain Tctex-type 1)
- FOS (Fos proto-oncogene, AP-1 transcription factor subunit)

Transcript models since retired from RefSeq, score 80 or more (13):
- XM_001232443
- XM_004936599
- XM_015281283
- XM_015287010
- XM_015289626
- XM_015289955
- XM_015293413
- XM_015293414
- XM_015293415
- XM_015294806
- XM_015294807
- XM_015294809
- XM_015294810

microRNA: gga-miR-12278-3p
